Formica aquilonia: curated Gene Ontology annotations
Source: UniProt-GOA
Evidence codes: ISS sequence or structural similarity

extracellular region (cellular component, GO:0005576)
- Q5BU36 (Defensin): located in, ISS

defense response to Gram-negative bacterium (biological process, GO:0050829)
- Q5BU36: involved in, ISS

defense response to Gram-positive bacterium (biological process, GO:0050830)
- Q5BU36: involved in, ISS

innate immune response (biological process, GO:0045087)
- Q5BU36: involved in, ISS
